Gene list: vascular diseases
Species: Homo sapiens
Database: Harmonizome dataset GAD Gene-Disease Associations
Set type: disease
Association: gene-disease associations curated from genetic association studies
Measurement: genetic association by data aggregation from genome-wide association and other genetic association studies

Genes (7):
MTRR, MTHFR, GLO1, F2, OSBPL10, SERPINE1, F5
